Organism: Homo sapiens
Source: Enrichr library Elsevier Pathway Collection
Set type: genes taking part in a curated pathway
Resource: http://www.transgene.ru/disease-pathways/

Genes (38):
- EDNRB (endothelin receptor type B)
- ROCK1 (Rho associated coiled-coil containing protein kinase 1)
- ARHGEF1 (Rho guanine nucleotide exchange factor 1)
- ECE1 (endothelin converting enzyme 1)
- PLCG1 (phospholipase C gamma 1)
- SHC1 (SHC adaptor protein 1)
- ERBB4 (erb-b2 receptor tyrosine kinase 4)
- L1CAM (L1 cell adhesion molecule)
- LIMK2 (LIM domain kinase 2)
- GDNF (glial cell derived neurotrophic factor)
- GNA13 (G protein subunit alpha 13)
- RET (ret proto-oncogene)
- LIMK1 (LIM domain kinase 1)
- RAF1 (Raf-1 proto-oncogene, serine/threonine kinase)
- CREB1 (cAMP responsive element binding protein 1)
- SOS1 (SOS Ras/Rac guanine nucleotide exchange factor 1)
- RASGRP1 (RAS guanyl releasing protein 1)
- MAPK3 (mitogen-activated protein kinase 3)
- NRG3 (neuregulin 3)
- ERBB2 (erb-b2 receptor tyrosine kinase 2)
- ARHGEF12 (Rho guanine nucleotide exchange factor 12)
- MAP2K1 (mitogen-activated protein kinase kinase 1)
- GFRA2 (GDNF family receptor alpha 2)
- MAP2K2 (mitogen-activated protein kinase kinase 2)
- ELK1 (ETS transcription factor ELK1)
- GRB2 (growth factor receptor bound protein 2)
- ITPR1 (inositol 1,4,5-trisphosphate receptor type 1)
- ERBB3 (erb-b2 receptor tyrosine kinase 3)
- RHOA (ras homolog family member A)
- GNA11 (G protein subunit alpha 11)
- RASGRF1 (Ras protein specific guanine nucleotide releasing factor 1)
- EDN3 (endothelin 3)
- NRG1 (neuregulin 1)
- MAPK1 (mitogen-activated protein kinase 1)
- GFRA1 (GDNF family receptor alpha 1)
- PLCB1 (phospholipase C beta 1)
- NRTN (neurturin)
- CFL1 (cofilin 1)

Set: EDN, NRG, NRTN, and GDNF/RET Signaling in Hirschsprung Disease
